Organism: Saccharomyces cerevisiae S288C
Source: Gene Ontology annotations
Aspect: molecular function
Evidence codes: IMP mutant phenotype

Genes annotated directly (1):
- SIT1: enables, IMP PMID:9884238

GO term: siderophore uptake transmembrane transporter activity
Enables the transfer of a solute or solutes from one side of a membrane to the other according to the reaction: siderophore-iron(ferrioxamine)(out) + H+(out) = siderophore-iron(ferrioxamine)(in) + H+(in).
Identifier: GO:0015344
Parent terms: is a siderophore-iron transmembrane transporter activity
